Organism: Homo sapiens
Source: Rat Genome Database disease ontology annotations
Evidence codes: EXP inferred from experiment; IAGP association of genotype and phenotype; IEP expression pattern; ISO sequence orthology

Genes annotated directly (13):
- IFIH1 (interferon induced with helicase C domain 1): IAGP from ClinVar PMID:25620204
- IL10 (interleukin 10): ISO PMID:19377777
- MIR21 (microRNA 21): IEP PMID:23826144
- HFE (homeostatic iron regulator): IAGP PMID:30291871
- KCND1 (potassium voltage-gated channel subfamily D member 1): IAGP from ClinVar PMID:25741868
- PARN (poly(A)-specific ribonuclease): IAGP from ClinVar PMID:17576681
- SLC26A3 (solute carrier family 26 member 3): IAGP from ClinVar PMID:21394828
- PTGS2 (prostaglandin-endoperoxide synthase 2): ISO PMID:21051526
- ACTG2 (actin gamma 2, smooth muscle): IAGP from ClinVar PMID:22960657
- EFEMP1 (EGF-like fibulin extracellular matrix protein 1): IAGP from ClinVar PMID:28492532
- SLC9A3 (solute carrier family 9 member A3): EXP from CTD PMID:22466613
- SLC6A14 (solute carrier family 6 member 14): EXP from CTD PMID:22466613
- SLC26A9 (solute carrier family 26 member 9): EXP from CTD PMID:22466613

Further genes annotated to more specific terms (151):
FOXRED1, AMER1, GUCY2C, NDUFS1, SCNN1A, TFAP2B, MYH11, SFTPA1, KDM5C, IL13, ALDH1A2, TGFB1, KCNA1, MED12, CSF3R, TLR4, ADRB1, PTX3, HSPA1A, NOS1, C5, MT-TW, CFTR, TUBB3, HMOX1,
CXCR3, IL9R, IL18, FGFR2, TYMP, RAD21, MUC5B, SCNN1B, IL1A, HSPD1, BGLAP, TLR9, SGO1, PTGDR2, MPO, GSTM1, SCO2, KAT6A, PIGQ, PLG, TNFRSF1A, RRM2B, MBL2, C1QB, MUC6,
CCL11, GSTP1, IL1RN, IL9, LOC111674472, GATA6, IRF1, GSTM3, CXCL1, KCNT1, PRSS2, FCGR2A, HAVCR2, AGER, SLC25A46, TIMP1, HBB, PTEN, KIT, FASLG, CCR3, LEP, GSTT1, MOCS2, SCNN1G,
SFTPD, MIR222, ENG, L1CAM, CHD7, CHD8, FAS, CD14, TSC2, AFF4, CXCL9, MYL9, ADRB3, NCAPH2, TLX2, GC, MYCN, IL18BP, UGP2, TNF, ADRB2, PLEKHG6, NOS2, LTA, FLNA,
CLMP, MMP9, IL17A, DEFB4A, CFTR-AS1, HLA-G, CHIT1, MYLK, PPARA, NOS3, MIR155, ACTG1, IL6, RB1, SERPINA3, EDN1, CD40LG, LOC130067862, TLR5, PIK3CG, CHRM3, SFTPB, CCL17, LOC111674475, IL1B,
MUC2, MUC1, DCTN4, SFTPC, CLCA1, IGFBP3, LMOD1, PRSS1, MBD5, SPRY2, MIF, CLCN2, SERPINA1, ERBB3, CCL2, LOC130067861, CTSS, GLYR1, POLG, CCL4, NUP35, MUC5AC, GCLC, IGF1, INS,
CYP1A1

Disease: intestinal obstruction
Any impairment, arrest, or reversal of the normal flow of INTESTINAL CONTENTS toward the ANAL CANAL.
Identifier: DOID:8437
Synonyms: intestinal obstructions
Parent terms: is a intestinal disease
Child terms with annotated genes: cystic fibrosis (106); duodenal obstruction (8); ileus (41); intestinal volvulus (7); intussusception (3); Microcolon (2)
